Organism: Homo sapiens
Source: Enrichr library DisGeNET
Set type: genes associated with a disease
Resource: https://www.disgenet.org

Genes (50):
- INS (insulin)
- CCL2 (C-C motif chemokine ligand 2)
- APOA4 (apolipoprotein A4)
- SELP (selectin P)
- PGR-AS1 (PGR antisense RNA 1)
- APOC3 (apolipoprotein C3)
- APOA2 (apolipoprotein A2)
- SELE (selectin E)
- APOB (apolipoprotein B)
- ABCG5 (ATP binding cassette subfamily G member 5)
- ABCA1 (ATP binding cassette subfamily A member 1)
- PLA2G6 (phospholipase A2 group VI)
- LPAR1 (lysophosphatidic acid receptor 1)
- PLA2G2A (phospholipase A2 group IIA)
- THBS4 (thrombospondin 4)
- ABCC6 (ATP binding cassette subfamily C member 6)
- F2 (coagulation factor II, thrombin)
- LIPC (lipase C, hepatic type)
- THBS2 (thrombospondin 2)
- PNPLA3 (patatin like domain 3, 1-acylglycerol-3-phosphate O-acyltransferase)
- LPL (lipoprotein lipase)
- CETP (cholesteryl ester transfer protein)
- LPA (lipoprotein(a))
- HIF1A (hypoxia inducible factor 1 subunit alpha)
- LDLRAP1 (low density lipoprotein receptor adaptor protein 1)
- AGT (angiotensinogen)
- LMNA (lamin A/C)
- CA2 (carbonic anhydrase 2)
- THBS1 (thrombospondin 1)
- IL6 (interleukin 6)
- ZMPSTE24 (zinc metallopeptidase STE24)
- SLC25A20 (solute carrier family 25 member 20)
- IL17A (interleukin 17A)
- RETN (resistin)
- MMP9 (matrix metallopeptidase 9)
- LDLR (low density lipoprotein receptor)
- PLA2G1B (phospholipase A2 group IB)
- ESR1 (estrogen receptor 1)
- LIPA (lipase A, lysosomal acid type)
- CBS (cystathionine beta-synthase)
- MTHFR (methylenetetrahydrofolate reductase)
- LRP8 (LDL receptor related protein 8)
- LPAL2 (lipoprotein(a) like 2 (pseudogene))
- ABCG8 (ATP binding cassette subfamily G member 8)
- PCSK9 (proprotein convertase subtilisin/kexin type 9)
- APOA1 (apolipoprotein A1)
- CYBA (cytochrome b-245 alpha chain)
- AGTR2 (angiotensin II receptor type 2)
- CAD (carbamoyl-phosphate synthetase 2, aspartate transcarbamylase, and dihydroorotase)
- APOE (apolipoprotein E)

Set: Premature coronary artery disease
